Organism: Macaca mulatta
Source: Gene Ontology annotations
Aspect: biological process
Evidence codes: IEA electronic annotation

Genes annotated directly (1):
- DCTN1 (dynactin subunit 1): involved in, IEA

GO term: positive regulation of neuromuscular junction development
Any process that activates or increases the frequency, rate or extent of neuromuscular junction development.
Identifier: GO:1904398
Synonyms: positive regulation of neuromuscular junction organization; up regulation of neuromuscular junction development; up regulation of neuromuscular junction organization; up-regulation of neuromuscular junction development; up-regulation of neuromuscular junction organization; upregulation of neuromuscular junction development
Parent terms: is a positive regulation of cellular component organization; is a regulation of neuromuscular junction development
Regulates: positively regulates neuromuscular junction development
